Organism: Homo sapiens
Source: Harmonizome dataset TISSUES Text-mining Tissue Protein Expression Evidence Scores
Set type: tissue
Association: protein-tissue associations from automated text-mining of biomedical literature
Measurement: association by text-mining

Genes (1635):
AR, KLK3, FOLH1, AKT1, TP53, CASP3, BAX, PTEN, CCND1, TNFSF10, CDKN1A, TMPRSS2, BTG2, BIRC5, DCAF6, GRP, CDH1, GRPR, BCL2L1, PARP1, KLK2, EGFR, MMP9, CASP8, ANXA5,
CASP9, MTOR, TIPARP, CDK2, STAT3, CDK4, HIF1A, PLAU, TAS1R3, CORIN, MMP2, HDAC9, CCNB1, PSCA, JUN, SRC, IGF1, ERBB2, TGFB1, IGFBP3, IGF1R, CDC25C, XIAP, VEGFA, PDZD2,
MDM2, PMEPA1, CD44, IL6, ESR1, ID1, UGT2B15, FURIN, DAB2IP, SKP2, PDZD4, CDK1, GSTP1, ESR2, VDR, ACP3, UGT2B17, NKX3-1, CDKN1B, BCL2, H3-3B, H3-3A, H3-7, PTGS2, UGT2B11,
NDRG1, PTHLH, NFKBIA, FN1, PCSK6, AMACR, PAK6, UGT2B10, TOP1, HOXB13, CDKN2A, SPDEF, CDK6, CASP7, TMEM270, CDH2, FASN, MAPK8, H2AX, ERBB3, PCNA, DNTT, HDAC1, ALOX12, HSP90AA1,
CERS2, CHGA, HRAS, BIRC2, BTG4, KLK4, TPD52, TOB2, DUSP10, PCSK2, MAPK3, TOB1, MET, CD82, NCOA2, TNF, LOX, RPS6KB1, GDF15, TNFRSF10B, CXCL12, FADD, PLK1, AKR1C3, ST14,
PCSK7, DNMT1, FGF2, NCOR1, CDC6, HPN, DNMT3B, SLC45A3, DIABLO, TGFBR2, FOXA1, ETV1, FGF7, BCL2L11, ZHX2, PXN, TERT, MSMB, ALOX15B, MIR145, PTPN12, TIMP2, PROM1, CASP2, OR51E2,
ASAH1, STEAP1, BIRC3, GSTA4, PTPRD, FASLG, CR1, EIF3H, PTPN11, MMP7, GADD45A, BTG3, ATM, TNS1, GSTA3, GSTA2, HSPA4, RAC3, DDIT3, GSTA1, CAV1, RAC1, CHEK1, EZH2, SMAD3,
MMP14, IGFBP2, FKBP5, TNFRSF11B, ILK, ACO2, MYC, EGR1, PCSK1, PPARG, LIMA1, BRCA1, PALS2, MT1E, FOS, JAK2, PART1, ID4, PEBP1, NR3C1, AGR2, PLG, CXCL8, TRPM8, KLF6,
PIM2, MAP2K4, AIFM1, SPHK1, IGFBP7, TRPV6, CYP24A1, PIM3, ENO2, KRT18, DNAJC12, SLC35A2, EIF4EBP1, BECN1, RB1, GNRH1, SERPINA2, MIR221, RARB, SLC5A5, MME, HMGN5, CLU, GLI1, RUNX2,
SP1, AKR1C2, TMEFF2, STEAP3, TIMP1, BMX, CFLAR, DLC1, ALKBH3, ITGA2, NPS, DKK3, CX3CL1, GOLM1, FOXO1, PDS5B, ADGRL2, BMP6, INS, GLIPR1, SYNPO2, ZEB1, PNMA2, SPP1, AKT2,
FGF1, KLKB1, STEAP2, THAP2, AURKB, ZNF92, MIR222, DKK1, CDC42, RAD51, CAVIN1, FST, PIM1, CCNE2, SENP1, ID3, ELK4, FGFR2, RREB1, MIR21, EPCAM, E2F1, UPRT, FKBP4, REPS2,
PHB2, IKBKB, RNASEL, MT1X, SEBOX, CPE, PTPA, PRSS8, HBEGF, GSK3B, DIRAS3, SOD2, MMP1, ABCG2, CMTM5, KIR2DL4, CDK7, TGFB2, HDAC6, GLB1, RRM2B, SHISA3, RELA, ANXA2R, WWOX,
TWIST1, CTRL, TM4SF1, TSPY1, PTTG1, SRD5A2, MNX1, PRKDC, ARL11, FLT1, IGFBP5, KRT8, STAT1, YY1, CHKA, CYP27B1, HPGD, WNT3A, MCRIP2, NRXN1, HDAC2, MGAT5, RASSF1, NCOA4, CYP17A1,
SMAD2, SMAD4, CCND2, SCX, CAT, MAK, TRPS1, CCN1, NGF, PDPK1, TNK2, CDC25A, AKT3, KHDRBS1, AXL, RECK, TGM4, ANXA2, CCL2, GAS6, GHRH, SRD5A1, MAP1LC3B, CCNA1, LRRC26,
GAPDH, RAD9A, NCOA1, PARM1, ADGRL1, SFN, PCOTH, TNFRSF10A, ALB, GJA1, ERBB4, PA2G4, DHCR24, ODC1, JAK1, TRIM15, CASP10, CDCP1, CCNH, TBC1D2, ANKHD1, EPHA2, CTSL, DAXX, CARD17P,
UBAP2, E2F3, AKAP12, XRCC6, CREB3L4, MSMP, RASGRP3, RNASEH2A, ABCB1, KLK10, POTEM, AK6, IGKV3-20, PRKY, TRIM68, AHR, RAD54L2, C1orf122, TSPY3, TSPY10, MIR17, C1orf116, VAV3, SUZ12, MBTPS1,
EAF2, MCM7, S100P, CDH11, PDGFD, IGHV3-30, HGF, KDR, B4GALNT4, IL24, PRAC1, MT1A, EFNA1, CXCL16, BRCA2, ARV1, PPP2CA, CTSD, NGFR, ADAM9, JUND, TFIP11, NANOG, KRAS, ALOX5,
HSD17B2, MESD, KAT5, SPON2, WFDC1, CXCR2, AKAP6, SIRT1, BTRC, PIAS1, RELB, YBX1, EIF2AK3, MAPK9, LAMB3, ERGIC1, ARSI, WNT5A, CREB1, GNRHR, CXCL1, PAK1, BIRC7, CXCR1, BMI1,
UGT1A3, CAMK2N1, SEC62, GLI2, ATG5, PRUNE2, CXCR6, BAD, TDRD1, CSF2, CCNG2, IL32, ZEB2, CYP1B1, PRDX1, CCNB2, RACK1, TXN, PRKD1, LPXN, ARHGEF17, BMP7, BNIP3, GLCE, TMBIM1,
HNRNPK, ADAM17, ADAM10, KDM1A, S100A4, NCOR2, SMUG1, PTK6, NTS, PSAP, SPINT1, SGK1, MECP2, BSG, KLK11, UGT1A7, ZNF433, SMARCD1, EEF1A1, PGR, PPFIA2, VEGFC, UGT1A10, UGT1A8, UGT1A5,
HYAL1, TMEM45B, HDAC8, DNMT3A, NOTCH1, SLC25A26, KAT2B, UGT1A4, VIP, HLA-A, PPP2R2A, LIN28B-AS1, HECTD2, IGFBP1, CXCR4, LZTS1, SHH, KRT5, TSPO, IGFBP6, SST, FHL2, KLF5, AREG, ACSL3,
ETV4, IGF2, PIK3CB, MYO6, AXIN1, RPTOR, UGT1A9, MUC1, ENDOG, LYVE1, AGK, SRD5A3, CCND3, MAD2L1P1, MIR203A, NRP1, GLO1, ID2, SNAI2, CARM1, PPP1CA, LIMK1, SOX2, PKD1P6, MAEA,
CCL5, F2, TMF1, TIMP3, EIF4E, GABRE, TGFBR1, PIK3IP1, FKBPL, RIPOR2, SLC2A1, DNAH8, ETS1, CCR2, STS, TYRO3, MIR133B, SARAF, KIR3DL1, ITGB1, KCNRG, YWHAB, HSD17B3, CDKN2B, ADI1,
BAG3, LRP6, PTGER4, TMSB4Y, DAB2, RALA, CYP1A1, PROCA1, CD59, G3BP1, DECR1, CCNA2, CFAP53, SREBF2, ATG7, APAF1, RARS1, NTSR1, MANSC1, WT1, HMOX1, PAK4, PPIA, TTLL12, SLC30A1,
FGF8, BAK1, UGT1A1, HDAC3, PPP2R1A, FER1L4, TMSB15A, ECE1, FGFR4, MAD2L1, FGFR1, BGLAP, CTNND1, APOD, CYRIB, CTSB, MIR100, SQSTM1, XRCC1, ALDH1A1, CD9, SMO, EDN1, RHOB, CNOT6,
AKIP1, SLC6A1, CDC25B, NWD1, PRL, NIPSNAP3A, ADAMTS1, TMEM79, PRKN, HOXC8, SOX9, SOCS3, EPHB2, THBS1, DHH, NUPR1, RASL11A, BAG1, TBX1, PRPF8, HERPUD1, CSN1S1, RET, BBS2, ZNF135,
CTBP1, WASHC5, NPM1, WASF3, F2R, NIF3L1, GLYATL2, BCCIP, UBL3, ICAM1, PDGFB, PDCD4, RBSN, ABCA1, ABHD10, NUCLEOLIN, PIAS3, CTSS, MAP4, PIK3CA, ACTG1, DUSP1, PKD1, TMED3, XPO1,
CXCL5, HSD17B4, CLDN7, NOG, AGR3, HGFAC, DPRX, MMP13, AKR1C1, RRM2, TGFBRAP1, PAOX, CHTF8, ARK2C, E2F5, NR1I2, PYCR1, NRBP1, RPS6, MKI67, NMBR, RICTOR, GSR, NME2, SCG5,
DHRS7, PCSK9, CXCL3, ERN1, RB1CC1, IL13RA2, BMPR2, TGM1, ITGA3, GPD2, HSP90B1, SLC39A1, RPS4Y1, ROCK1, DTX3L, SMARCA5, HMGCR, PMS1, LRPPRC, NHP2, NDUFB10, AURKA, ELAC2, TUBA1A, TRGC2,
CHAF1A, KDELR3, BAZ2A, WEE1, CDKN3, PTPRA, PTPN3, ZWINT, MAP3K7CL, ADGRF1, SHBG, LGALS3, ADAM15, MDK, CADM4, PKN1, MYEOV, PPP3CA, PSG7, DHRS9, HNRNPA2B1, PXMP4, ABCC1, PCDH10, SUMO1,
CASP6, FAM133A, UBAP2L, PPARA, SH3PXD2A, PLA2G2A, ALPG, PDLIM4, ATR, ALPL, SCN11A, IFNA1, ALPP, ACTB, PLPP1, CYCS, MMP3, N4BP1, TFPI2, DVL2, WDR77, SERPINE1, SMOX, IL1B, BMP4,
RARRES1, MMP16, CALCA, CCN3, ANXA1, CREBBP, PLXNA4, SPAG9, ATF3, RANBP9, TNS4, CHMP2A, DCTN3, ZNF143, FOXM1, KLK1, RNF7, PPP6C, ETV5, CRYZ, CHGB, NME1-NME2, SPAM1, SRSF1, PCDHB10,
MIF, B3GAT2, CAPN8, DBI, TUBA3D, RAP1A, NCEH1, NUDT11, CUEDC2, BMP2, PPP5C, HMGA2, CDY2A, PPP3CC, GPX1, DAPK1, ANG, ZBTB16, LRPAP1, GRB2, LDHA, CDK9, PPP2CB, HSD17B1P1, SHARPIN,
ENPP2, HSPA5, ADARB1, PI3, RAD50, PTPN13, CSRNP1, CNOT6L, TCL1A, METAP1D, NR2C1, INSR, BID, PLA2G10, CNOT7, PSIP1, KPNA2, RNF152, SCARA3, PTH, PRDX3, SDHAF2, PRDX5, F8, FUT8,
PRC1, SELENOS, CTNNB1, JAG1, MT3, ELAVL1, PLA1A, PPEF1, CTNND2, TUBA3C, IBSP, MCAM, STK17A, PSG4, DNM2, MIR96, TF, PFKFB4, CUL4A, PPP1CB, FOXO4, TSPAN1, RLN2, RXFP1, HLA-B,
EPHA3, SERPINB1, CX3CR1, HSD17B7, IQGAP2, GBX2, INTS6, NOTCH2NLA, PDGFRB, WNT11, CD151, NOTCH2, SNW1, ZFYVE9, WASF1, LGMN, CXCR5, TFRC, SRY, TNFRSF1A, PELP1, PTCH1, ALDH1L1, BNIP3L, BRF1,
RHAG, CSK, PPP3CB, EBP, GADD45B, STX1A, ATP6V1F, CLDN1, PEBP4, MRE11, IPCEF1, DCD, TYMS, ARNT, MAPK6, CD46, ATIC, SMURF2, GPX2, SCAP, MED24, CXCL10, NCAM2, PCDH11Y, RNF126,
SEMG1, FOXP2, SFMBT1, MICAL3, LEF1, DPM3, LXN, PPP1CC, NRAS, GSDMC, NMB, PRKD3, ALDH3A1, SMAD5, TARP, MIIP, HMGN2P46, XBP1, ITGB4, CACNA1D, UGT2B4, STEAP4, SOCS6, RIOK3, SENP8,
CALR, USP10, PCDH7, SFRP1, NR0B1, TRIM6-TRIM34, MAPK14, TRIM34, STN1, STK4, HBA2, TP53INP1, EHBP1, OXER1, E2F4, CTSK, PSKH1, ERGIC2, HNF4A, DAG1, IMPDH1, HOXC6, NOP16, DDB2, HAS2,
PFKFB3, S100A10, HELT, SATB1, ZKSCAN3, ERCC1, TARBP2, MTA1, VCAN, PSMC6, PDIA3, ALDH7A1, ARFGAP3, HIVEP3, CAMKK2, BCAR1, H2AZ1, FOXF2, KDM5B, CPOX, RTN4R, BBC3, KIAA1217, CXCL6, LAP3,
GNMT, GHR, ROCK1P1, CDT1, XAF1, PIF1, EPHB4, TSG101, CPA4, CADM3, TNFRSF10D, ST6GAL1, HPSE, MAPT, IRS2, PKP3, RBM17, MAP3K5, HEY1, CXCL13, EPHA1, IFI16, HBA1, ZNF215, KLK14,
CCNJ, SYTL1, TRIB2, PLEK, PPP4C, PTK2, SVIL, PDCL, SVIP, RORA, AGTR1, CNOT3, ANK1, REG4, B3GNT6, SSTR5, SREBF1, LGALS4, SLC16A12, CA9, ESRRB, ACP4, BCL2A1, TNFSF11, SMAD9,
TRPC1, ZFX, EFNB2, SKP1, APPBP2, MRM2, CCNI, MSR1, LGALS1, MAP2, RAP2A, CCR5, CD55, RCC1, ASMTL, HMGB1, TRADD, OR1D2, TWF1, MBD2, LRP5, MAPK7, NUDC, SCN8A, GAK,
SLC9A8, TACSTD2, ELOC, S100A2, UNC5B, MINPP1, HUS1, CAV2, PTPRK, NOX5, RPA2, PTOV1, SHB, KLK5, IL1A, CDY1B, MSH2, PSMB5, SAT1, PMS2, EIF2B4, EHF, KNG1, PPIG, GSN,
H4C3, H4C2, H4C1, H4C6, H4C5, H4C4, H4C12, H4C11, H4C9, H4C8, SLC15A3, H4C15, H4C14, RAPGEF5, HTRA2, H4C13, RPL31, H4C16, ASXL1, MTUS1, FTSJ3, MX1, TNFAIP8, BIK, HNRNPDL,
CBX6, IL11RA, GIPC1, NLE1, ARHGEF26, ADM, STAT5A, CSDC2, RASA1, MRTFA, FAAH, PHB1, TAOK3, MCL1, GNG11, GTPBP6, SELENOI, ANPEP, MT1F, SLC39A7, GAS1, EEF1A2, OAZ2, IFNA13, XRCC3,
SLC43A1, UBE2Q2, SULF1, DYNLL1, HS3ST1, OAZ1, NDST1, TGFB3, INPPL1, ASIC1, MT1H, SCN7A, MMP11, EEF1A1P6, NDST2, GPRC6A, RPL19, GLG1, H1-9P, PDP1, ALOX15, ZFP42, ANKH, SLC39A14, RAD52,
STRA6, SLC25A1, COX8A, ITGA1, CDKN2C, DLK1, SULF2, KCNH8, CD164, SMTN, COPS2, MAPKAPK2, WASF2, EXT2, SCN9A, ATP8A2, HLA-DMB, CNBP, SCN3A, MMP10, CMTM1, ARHGAP21, AZIN1, GPAT2, MAVS,
URGCP, ADAM8, TRIM27, COG4, WFDC2, IL17RA, AQP9, IPO4, SSR2, MOSPD3, GPRC5A, SIPA1, SULT1E1, PPIF, MGAT5B, RDH5, SV2B, ACTA2, BAMBI, ELSPBP1, FBXO42, WDR20, ACSL6, NOTCH3, NDUFAF2,
SCUBE1, EPHB3, FGFBP1, SERPINB2, EPHA4, FOXL2, EXT1, SSTR1, NOTCH4, HTR2B, PRSS3, PIR, EIF4B, CCL25, HSD17B6, SPINK1, CCNE1, EIF4E3, FGF9, SELPLG, ZFY, VIPR1, HIC1, COPA, STAU1,
MBD4, HTR1D, EWSR1, ZBTB4, PHLDA1, NME1, NEU3, AMBP, CD81, SOX4, RASSF10, MYLK, DEFB1, DDX52, DMTN, PFDN4, DIAPH3, CREB5, GHRHR, CAMP, USP19, HTR4, JAG2, CDCA3, DOCK2,
NFKBIZ, PHF1, CNTN3, MAST4, CLPTM1, ARR3, B3GALT1, KIF11, FRAT1, ETS2, CACNA1B, FBL, TNFSF9, TEP1, AIM2, XPR1, IGF2R, ZBTB7A, INHBB, SAMD4A, RIGI, MIR10A, FKBP10, AMD1, CADM2,
TXNL4B, EPHA10, TRPC6, MIR187, HK1, CD40LG, TSPAN8, IHH, ITGA6, NEDD9, NFKB1, INHBA, CD40, IPO8, CDCA2, DUSP9, CXXC4, TGFBI, CSNK2A1, PSMA2, GNA13, ST3GAL1, TUSC3, CASZ1, TNRC6A,
RNF138, ADAM11, NUSAP1, RAD51AP1, KRT16, DMBT1, EPHA7, KLRC3, NTF4, IGHG2, AACS, TTC39A, DNAJA1, CLEC3A, SLFN12, PRDM2, SLC30A4, GNA12, PSMA6, MTDH, GSK3A, HSPA8, NR4A1, PDE3B, COL4A5,
FLI1, MMUT, CCL13, RXRA, ITGB2, KCNA6, FGD1, IL1R1, HCRTR1, FUS, IL18, MYH11, ARHGAP1, CD276, HAS3, MGP, LMAN1, SCN1A, CDR1, MT2A, BUB1B, DCN, CUL1, AQP1, GPR176,
LDHAL6A, EREG, RIPK4, LEPR, MAOA, LEP, NTF3, NR0B2, GRM1, F3, TOP1MT, ARSH, OSGIN2, LAMTOR3, CTLA4, ATG3, PAG1, PLD2, ABCA13, ANGPTL4, COL6A1, TPM1, PTMS, FPR2, NOB1,
GHSR, ASAP1, SFMBT2, RBMS1, DNAJC10, PPP1R12A, LIMK2, COL7A1, ITGA7, INA, DLL1, ATG12, ARHGEF1, FGF10, RGS10, TAGLN, VCL, USP39, OAS3, EFS, SEMA3A, SLC39A9, GNRH2, FOXN2, BTC,
KRT14, TAF6, RPL6, ADIPOR2, SERPINA5, SCN4A, HMGA1, ACTA1, FBLL1, KCNA4, MMP12, ARHGAP8, PLA2R1, MIEN1, MAP2K3, TMPRSS6, ILKAP, LDHB, NDUFAF4, CD80, SUB1, ANO7, RHOV, CSH1, EAPP,
SFRP4, HLA-C, HEXIM1, RNF40, LPAR1, FRS3, CYB5B, CPNE3, MS4A8, CPA6, MTSS1, ADIPOR1, CSH2, ZNF652, DOHH, GCNT3, TRPM2, ALOX12B, ZBTB20, ICMT, GTF2H5, RANBP10, CXCL2, HOOK3, THY1,
MIR95, TFDP2, SPTSSB, NEK2, JPT1, CMTM3, DUSP3, SLC15A4, STC1, UTY, PPARD, SEC23A, TXNRD3, SLC25A16, CEACAM1, DDX5, MAZ, GAGE12G, GPR78, PCBP2, CDC50A, PPID, ELOVL5, HTATIP2, CKM,
BRS3, CD83, CRK, SMPD3, EEA1, CTTN, NDRG3, SLC25A23, TCF3, SDC2, GPX3, HSPA2, UGT2B7, RNF123, KDM5C, SELENOT, NME5, PPP2R2C, OAS1, KDM4D, CD86, PSG5, PNKP, PCDH20, AQP3,
IL12A, ERRFI1, MMP8, EBNA1BP2, PRM3, ASCL1, ALOXE3, GREB1, CLK3, ANXA7, HSF1, NOX1, CBX4, KRT19, HHIP, HIPK1, CDKN2D, RNF20, MXD3, ABCC4, CBX1, RPS7, ECRG4, ZNF318, CPB1,
LOC102724852, SIRT2, BDKRB1, HTR1E, TOP3A, LTK, PENK, PAWR, FXYD3, ST7, CITED2, SLC1A5, CSNK2A2, MED19, ADAMTS15, NAB1, CD24, CCDC80, LIG4, SDC1, RHEB, PARP9, UNC5C, USP33, GLYR1,
TRAF3, SELE, SOS1, GAGE12I, MLH1, PRSS23, ADCY2, BTAF1, USP9Y, MIR19A, CDK5RAP1, RAD54L, PPM1G, IL2, TYRL, SIM2, MED25, GLMN, PLEKHF1, MCRS1, CRISP1, GSDMB, XRCC4, NME6, RPS6KA1,
HIPK3, NTRK2, SYNJ2, LGALS8, GARS1, STMN3, NFYA, ASAP2, EP400, OSCP1, IL1RAPL1, SLC25A37, TCF7L1, GATA4, RAD54B, PROM2, SGPP1, SCN2B, CHD8, SELENOK, CYP2C19, CCDC62, YAP1, ELF2, LCN2,
NADK, AKR1B1, STK24, GPNMB, RAMP2, CDK2AP1, SLC39A2, PRODH, CKS2, RBL2

Gene list: prostate gland cell line
